# mmu-miR-8096

Organism: Mus musculus
Source: DIANA-TarBase v9

Targets supported by HITS-CLIP (2):
Fam8a1 Phlpp2
